Organism: Homo sapiens
Source: Gene Ontology annotations
Aspect: molecular function
Evidence codes: IDA direct assay; IEA electronic annotation; IMP mutant phenotype

Genes annotated directly (1):
- SLC19A1 (solute carrier family 19 member 1): enables, IDA (occurs in retinal pigment epithelial cell; has input 5-methyltetrahydrofolate) PMID:14609557; IDA PMID:22554803; IMP (has target start location external side of plasma membrane; has target end location cytoplasmic side of plasma membrane; has input methotrexate; occurs in brain microvascular endothelial cell; part of transport across blood-brain barrier) PMID:28885847; IEA

GO term: folate:monoatomic anion antiporter activity
Enables the transfer of a solute or solutes from one side of a membrane to the other according to the reaction: Folate derivative (out) + anion (in) = folate derivative (in) + anion (out). The Reduced Folate Carrier (RCF(SLC19A1) acts by an antiport mechanism. RCF carries several folate derivatives: MTX, PMX, ratitrexed, pralatrexate, 5-methyl THF, and 5-formyl THF.
Identifier: GO:0008518
Parent terms: is a monoatomic anion transmembrane transporter activity; is a folic acid transmembrane transporter activity; is a antiporter activity
